Organism: Homo sapiens
Source: DisGeNET, all sources
Class: Disease or Syndrome

Score 0.1 to 0.3 (123):
IL13, ORMDL3, FLG, GSDMB, CDHR3, IL33, IL4R, TBX21, GSDMA, IL2, SMAD3, NOS1, STAT6, IL18R1, ATG5, KIF3A, EMSY, ATPAF1, ADORA1, CD247, FCER1G, GLB1, GSTP1, NRG1, HLA-B,
HLA-DPA1, HLA-DQA1, HNMT, IL2RA, IL4, IRF4, ITGB8, ITPKA, KIF11, LPP, MICB, PRKCQ, PSAP, PTPRK, RAB5B, RAD51B, RORA, ATXN2, CCL20, STAT5B, TLR1, TSPAN8, TNF, TRAF3, TNFSF4,
TRIM26, SLC4A4, SERPINB7, TNFRSF11A, SEMA5A, IL33R, PHF14, TESPA1, RAD50, ABCC4, IRAG1, COLEC10, SCGN, POLI, IKZF3, ZNF365, SBNO2, PDZD2, SEPTIN8, CLEC16A, BCL2L13, ABI3BP, ATRNL1, PDE7B, FLVCR1,
KLHL5, LRP1B, OTULINL, ANKS1B, GBA3, BACH2, HPSE2, EEFSEC, ELSPBP1, NOD2, TBL1XR1, PRR5L, SPSB1, ADAM33, NDFIP1, SLC2A10, ANTXR1, NAV2, PPP1R3F, BOC, ARRDC1, EFHC1, ZPBP2, AP1S3, NIPAL1,
KIAA1958, FLCN, JAZF1, ZBTB38, HLA-DPA3, LINC01697, ILDR1, UBAC2, CCDST, LINC00299, CARINH, MIR4435-2HG, D2HGDH, SLC8A1-AS1, IQCJ-SCHIP1, LRRC3C, MAP3K2-DT, LINC01505, TH2LCRR, LINC01149, LINC02341, NFILZ, SOCAR

Score below 0.1, mostly text-mined (180):
IL10, GSTM1, ORM1, ADRB2, CD14, IL17A, VDR, IL12B, MMP9, TGFB1, TLR2, HPGDS, ARG1, ARG2, NQO1, GSTM2, HLA-DRB1, ICAM1, IFNG, TLR4, TRPV1, BDNF, CAMP, CFTR, CHI3L1,
CHIT1, CTLA4, ACE, FCER2, GC, HLX, HMGB1, IGHG2, IL6, IRF1, LEP, LTA, NFKBIA, PCDH1, CCL5, SFTPD, ARHGEF5, ELP1, TIMELESS, SOCS3, POSTN, HAVCR1, CHIA, TIPE2, TET1,
TSLP, RBM45, SLCO6A1, DENND1B, GSTK1, NPSR1, MIR21, NAT1, ABO, ACAA1, ADCY2, ADCYAP1R1, AKR1B1, ALOX5, ANXA2, BIRC3, AREG, STS, ATP5F1A, AXL, BCL2, CXCR5, RUNX1, CDH1, CHRM3,
CLU, CMA1, CRHR1, CRHR2, CRYZ, CTNNA1, CYP11A1, DAD1, DEFB1, DMRT1, SLC26A3, EDN1, EPHX1, ACSL3, MS4A2, FDXR, MTOR, LRRC32, GGT1, GSTT1, GZMB, HDAC1, IGHE, IGHG1, IGHG3,
IL1RN, IL5, IL7, CXCL8, IL9, ITGA4, KNG1, LEPR, LMO2, LTA4H, MBL2, MIF, MMP12, MTHFR, MYB, NEUROD1, NFKB1, OXA1L, SERPINE1, PC, PCNA, PDGFRA, SERPINE2, PPARG, RFX1,
RYR2, CCL11, TBXA2R, TIMP1, TLE4, TNFAIP3, SCGB1A1, VEGFA, TNFSF14, TRPA1, ADIPOQ, ZNF432, IPO13, TLR6, TUBB4B, NOD1, FBLN5, ATG7, SPINK5, FSTL1, PTPN22, FBXO6, EHF, FOXB1, IL37,
PDCD4, CTNNA3, TRPV2, FEV, OXR1, UBQLN4, CA10, DPP10, TRPV4, FGFBP2, IL38, HAVCR2, PKDCC, TIMD4, IL17F, SCGB3A2, CYP2R1, LINC01193, MIR146A, MIR155, MIR192, PLF, NPS, GGTLC5P, GGTLC3,
GGT2P, GGTLC4P, MIR744, MIR3162, MUC22

Disease: Childhood asthma
UMLS: C0264408
